Gene list: sf3b
Species: Homo sapiens
Database: Harmonizome dataset GeneRIF Biological Term Annotations
Set type: biological term
Association: gene-biological term associations from literature-supported statements describing functions of genes
Measurement: association by literature curation

Genes (7):
DDX42, DDX46, MYD88, SF3B1, SF3B2, SF3B4, SF3B6
